# protein lipidation (GO:0006497)

Organism: Danio rerio
Source: FishEnrichr library GO Biological Process 2018
Set type: genes annotated to a Gene Ontology biological process

Genes (34):
atg10, atg12, atg4a, atg4b, atg5, atg7, dpm1, dpm2, dpm3, LOC100332293, mppe1, pgap2, pgap3, piga, pigb, pigh, pign, pigo, pigv, pigw, porcn, pyurf, selenok, si:ch73-49o8, wdr45,
wdr45b, wipi1, wipi2, zdhhc16a, zdhhc16b, zdhhc5a, zdhhc5b, zdhhc8a, zdhhc8b
